Sall1
Mus musculus, miEAA, miRTarBase mature

microRNAs (4):
mmu-miR-495-3p, mmu-miR-26a-5p, mmu-miR-1192, mmu-miR-3065-5p
